Gene list: MP_ABNORMAL_HEARING_ELECTROPHYSIOLOGY
Species: Mus musculus
Database: MSigDB 2026.2.Mm, Mammalian Phenotype Ontology
Description: anomaly in auditory function as it relates to electrical phenomena
Exact source: MP:0006335

Members (569):
Mpdz Pcp4l1 Aspn Myh9 Esrrg Dnajb14 Tmem145 Padi3 Wdr45 Col4a3 Gabrb3 Ppp1r11 Asic2 Ppp6c Slc25a13 Dnajc14 Zmat4 Whrn Clcn1 Fbxo41 Hoxa2 Herc1 Secisbp2l Grxcr1 Zfp719
Hcn1 Cldn11 Slc12a2 Wdfy1 Klkb1 Sun1 Syne4 Mkrn2 Hmx2 Fbxo48 Slc12a7 Med28 Mitf Arsb Ptgs1 Ift56 Ppox Alms1 Gata3 Pitpnm1 Fgfr3 Chsy1 Kit Plag1 Maz
Mctp1 S100a1 Cacna1d Ercc8 Ppia Rdx Klhdc7b Col9a1 Pknox2 Mpv17 Dnase1 Nipbl Gpx1 Pou3f4 Vti1a Ctf2 Arhgap21 S1pr2 Gabra5 Rgn Minar2 Camsap3 Kcnq1 Pou4f3 Fzd4
Mcidas Zdhhc11 Csf1 Tfap2a Pou1f1 Kcnk15 Dnajc17 Ccn5 Pacsin2 Rtn4rl2 Haus4 Nptn Hars2 Fgf20 Arsa Stradb Usp39 Myo15a AA986860 Cstb Gjb6 Adipor1 Fads3 Sobp Otof
Smpx Stx17 Tbx1 Slc1a3 Wfs1 Ppp6r1 Tshr Cobl Syncrip Hoxb2 Dok7 Igf1 Serpina3i Grid2 Ypel3 Rab11fip3 Npr3 Frs2 C2cd2l Kpna4 Cbr1b Clec3a Gata2 Notch3 Epyc
Gm5447 Lsm14a Cimap1d Espn Map3k1 Lhfpl5 Plaat1 Nfkb1 Kcna10 Eya2 Rps26 Prr23a4 Srd5a3 Grin1 Gask1a Dnajc16 Mgrn1 Kcnma1 Gpsm2 Prkra Ube2w Sumf2 Scarb2 Espnl Nrp1
Mcoln3 Rpl38 Zbtb8os Cdc37l1 Trim69 Fyb1 Coch Setd5 U2af1 Pmp22 Fbxo2 Relch Lrp2 Gpr152 Zfp276 Gp6 Foxi1 Gabrb2 Ccdc166 Ercc6 Brd2 Hipk3 Hgf Cldn14 Barhl1
Cys1 Ndp Tecta Zfp469 Atp2b2 Osbpl8 Cacng2 Timm8a1 Tgoln1 Hpn Tbl1xr1 Scube3 Coro1c Defb43 Asic3 Pcyox1l Ect2 Slc7a8 Emx2 Cimip2b Csnk1g2 Thoc3 Phex Gjc3 Cep250
Stim2 Ctsd Slc17a8 Tmem131l Ids Tmprss3 Msrb3 Trpv4 Zbtb21 Zbtb16 Guf1 Klhdc8b Ccdc117 Marveld2 Nudcd1 Tmtc4 Epn3 Ankdd1a Mreg Sox2 Mpzl2 Hnf4g Foxn1 Rcor3 Cep128
Psap Tgif1 Il17rd Iffo2 Ghrhr Atp8a2 Fbxo42 Eya1 Hsfy2 Cs Myo18b Slc20a2 Adamts15 Ckb Rtn4 Clpp Slc7a14 Pcnx4 Bod1 Kif5a Cntnap5b Pax8 Cib2 Snx29 Cldn9
Lmna Esr2 Abhd12 Ap3b2 Myo3a Cplx1 Avpi1 Agap1 Pjvk Cyp19a1 Actl6b Dlec1 Tmem63b Duoxa2 Aldoc Dmd Dennd6b Pls1 Col11a1 Prdm5 Dusp6 Scamp2 Duox2 Dpp4 Mllt10
Clic5 Ntng2 Rgs17 Cabp2 Gm13889 Cdh23 Heatr4 Tmem51 Reg2 Otog Zfp24 Smarcc2 Il1r2 Dbnl P2rx2 Slc4a7 Fezf2 Col9a3 Dnmbp Baiap2l2 Rere Cacng3 Kcne1 Atp6v1b1 Kcnj10
Triobp Alg10 Tyrp1 Col9a2 Ranbp3 Slc44a2 Ccdc88c Slc5a5 Myo7a Dhrs7 Nisch Aak1 Synj2 Gpr108 Ednra Cep78 Depdc1a Cdkn2d Slc12a6 Gas2l2 Klc2 Gjb3 Trappc11 Pdzd7 Osbpl2
Afap1l2 Mtmr6 Atp6v0a4 Mir96 Dyrk1b Nr2f1 Elmod3 Slitrk6 Tub Pofut4 Kcnq4 Chrna9 Cldn12 Tmprss2 Eif1b Tle4 Mbp Lrig2 Col11a2 Slc35e1 Plod3 Dnm1 Chd7 Ptafr Tpo
Slc26a5 Ensa Grxcr2 Ercc1 Plscr5 Fam53b Pcdh15 Fbxo11 Slc7a11 Ap1g1 Eef1d Gfi1 Phldb3 Hsd17b4 Dus1l Gipc3 Ankrd24 Pax5 Lmx1a Gas2 Rnf10 Ap3d1 Lsm12 Ppip5k2 Homer2
Ccdc13 Fgf3 Nedd4l Smim22 Akr1c12 Slc4a11 Calca Fer Srrm4 Agtpbp1 Sall1 Acad11 Hirip3 Atp2b1 Tomt Kcne3 Atoh1 Car8 Celsr1 Rab10 Ocm Rap1gap2 Bzw1 Ngfr Plin4
Ankrd11 Serac1 Med10 Aspa Golph3 Ube2g1 Myo1d Wbp2 Nek2 Il10ra Pramel17 Elmod1 Eps8l2 Mcph1 Elmo3 Nfx1 Cyp17a1 Tnfrsf11b Aqp4 Col4a4 Lhfpl2 Ncoa2 Kif13a Isl1 Enpp1
Fbxo33 Iqgap2 Rell1 Pcbp3 Nin Med25 Nacc1 Sh3pxd2b Mif Gzf1 Adrb2 Tox Stk38 Cachd1 Serinc3 Cdkn1b Selenok Ldhal6b Ccdc92 Strc Mag Clec16a Krtcap2 Clrn1 Hcn2
Scn8a Mettl5 Trim39 Hmgcs1 Bicd1 Rest Igfbp6 Erlec1 Tmco6 Ahrr Ldlr Map7 Ldhb Pip4k2c Slx9 Cidec Sptbn5 Trim35 Dlx1 Tectb Tmem108 Ist1 Cep85l Myh1 Apoe
Acan Otos Csnk1g3 Zfp652 Ildr1 Gm12258 Pcdhb9 Idua Slc4a10 Grid1 Atad2b Naglu Lrig1 Atp8b1 Lrrc4 Fas Mphosph8 Rab39b Large1 Cdc14a Ces1f Atpaf1 Slc19a2 Casp3 Adgrv1
Ptchd1 Tmem43 Loxhd1 Ush1g Spry2 Cxxc4 Lcorl Bsn Hyal2 Rrbp1 Fgfr1 Ush1c Slc26a4 Clrn2 Plcb4 Cdca5 Tmc1 Crmp1 Ceacam16 Fuca1 Tprn Mmp14 Plekhf2 Irs1 Nog
Clba1 Opa1 Efhb Nlk Myo6 Ucn Sod1 Actg1 Prps1 Trpa1 Otogl Satb1 Otoa Zeb1 Klk5 Kif1a Bmp4 Zdhhc5 Usp53 Gtf2h3 Jakmip2 Zfp445 Lama2 Blvrb Cbln3
Lsm1 Ror1 Ahsg Map1b Eya4 Endod1 Spns2 Thrb Arv1 Polg Btbd10 Gga1 Golga1 Sptbn4 Eif4b Klhl18 Six1 Fscn2 Chchd3
